# regulation of chloride transport

Organism: Sus scrofa
Source: Gene Ontology annotations
Aspect: biological process
Evidence codes: IEA electronic annotation

Any process that modulates the frequency, rate or extent of chloride transport.

Genes annotated directly (1):
- ATP8B1 (ATPase phospholipid transporting 8B1): involved in, IEA

Further genes annotated to more specific terms (1):
GABRE

Identifier: GO:2001225
Parent terms: is a regulation of monoatomic anion transport
Regulates: regulates chloride transport
Child terms with annotated genes: negative regulation of chloride transport (1)
